GO term: type 2 vasoactive intestinal polypeptide receptor binding
Species: Macaca mulatta
Database: Gene Ontology annotations
Description: Binding to a type 2 vasoactive intestinal polypeptide receptor.
Identifier: GO:0031892
Synonyms: type 3 PACAP receptor binding
Parent terms: is a vasoactive intestinal polypeptide receptor binding
Aspect: molecular function
Evidence codes: IEA electronic annotation

Genes annotated directly (2):
- A0A5F7ZV16: enables, IEA
- VIP (vasoactive intestinal peptide): enables, IEA
